Phenotype: Urethral diverticulum
Species: Homo sapiens
Database: Human Phenotype Ontology gene annotations
Description: The presence of a diverticulum (sac or pouch) in the wall of the urethra.
Identifier: HP:0008722
Parent terms: is a Abnormality of the urethra

Genes with this phenotype in their diseases (6):
- FBLN5 (fibulin 5): Autosomal recessive cutis laxa type 1 (ORPHA:90349, occasional)
- EFEMP2 (EGF-like fibulin extracellular matrix protein 2): Autosomal recessive cutis laxa type 1 (ORPHA:90349, occasional)
- PLD1 (phospholipase D1): cardiac valvular defect, developmental (OMIM:212093)
- MAMLD1 (mastermind like domain containing 1): Non-syndromic posterior hypospadias (ORPHA:95706, very rare)
- LTBP1 (latent transforming growth factor beta binding protein 1): Autosomal recessive cutis laxa type 1 (ORPHA:90349, occasional)
- AR (androgen receptor): Non-syndromic posterior hypospadias (ORPHA:95706, very rare)
